regulation of myeloid cell differentiation
Xenopus laevis, Gene Ontology annotations

Any process that modulates the frequency, rate or extent of myeloid cell differentiation.

Identifier: GO:0045637
Parent terms: is a regulation of hemopoiesis
Regulates: regulates myeloid cell differentiation
Child terms with annotated genes: regulation of myeloid leukocyte differentiation (10); negative regulation of myeloid cell differentiation (12); positive regulation of myeloid cell differentiation (7); regulation of erythrocyte differentiation (2); regulation of megakaryocyte differentiation (4)
Aspect: biological process
Evidence codes: IEA electronic annotation

Genes annotated directly: acts upstream of or within, IEA (4):
rbm15.L, rbm15.S, zfpm1.L, zfpm1.S

Further genes annotated to more specific terms (19):
- csf3.L (colony stimulating factor 3 L homeolog)
- csf3.S (colony stimulating factor 3 S homeolog)
- ets1.S (v-ets avian erythroblastosis virus E26 oncogene homolog 1 S homeolog)
- fbn1.L (fibrillin 1 L homeolog)
- fbn1.S (fibrillin 1 S homeolog)
- fbxw7.L (F-box and WD repeat domain containing 7 L homeolog)
- fbxw7.S (F-box and WD repeat domain containing 7 S homeolog)
- gpr137b.L (G protein-coupled receptor 137B L homeolog)
- mturn.S (maturin, neural progenitor differentiation regulator homolog (Xenopus) S homeolog)
- pithd1.L (PITH (C-terminal proteasome-interacting domain of thioredoxin-like) domain containing 1 L homeolog)
- prmt1.L (protein arginine methyltransferase 1 L homeolog)
- prmt1.S (protein arginine methyltransferase 1 S homeolog)
- qki.L (QKI, KH domain containing, RNA binding L homeolog)
- qki.S (QKI, KH domain containing, RNA binding S homeolog)
- skic8.L (SKI8 subunit of superkiller complex L homeolog)
- tesc.L (tescalcin L homeolog)
- tgfb1.L (transforming growth factor beta 1 L homeolog)
- tmem178a.S (transmembrane protein 178A S homeolog)
- ventx1.L (VENT homeobox 1 gene 1 L homeolog)
